Organism: Rattus norvegicus
Source: Alliance of Genome Resources disease annotations
Evidence codes: IEA electronic annotation

Associated genes (2):
- Fermt3 (FERM domain containing kindlin 3): implicated via orthology, IEA based on FERMT3 (Hsa)
- Itgb2 (integrin subunit beta 2): implicated via orthology, IEA based on ITGB2 (Hsa); IEA based on ITGB2 (Hsa), Itgb2 (Mmu)

Disease: leukocyte adhesion deficiency 1
A leukocyte adhesion deficiency that has material basis in mutation of the ITGB2 gene on chromosome 21q22.3.
Identifier: DOID:0110910
Synonyms: LAD; LAD1; leukocyte adhesion deficiency type 1; leukocyte adhesion deficiency, type I; LFA1 immunodeficiency; lymphocyte function-associated antigen 1 immunodeficiency
Parent terms: is a leukocyte adhesion deficiency
